Organism: Homo sapiens
Source: DrugCentral

Targets (30):
- ABCB11 (ATP binding cassette subfamily B member 11): pIC50 4.51; transporter
- ADORA1 (adenosine A1 receptor): pKi 5.348; gpcr
- ADORA2A (adenosine A2a receptor): pKi 4.65; gpcr
- ADORA3 (adenosine A3 receptor): pKi 5.08; gpcr
- CACNA1C (calcium voltage-gated channel subunit alpha1 C): blocker; mechanism of action; pKd 9.4; ion channel
- CACNA1D (calcium voltage-gated channel subunit alpha1 D): gating inhibitor; mechanism of action; pIC50 7.7; ion channel
- CACNA1F (calcium voltage-gated channel subunit alpha1 F): gating inhibitor; pIC50 6; ion channel
- CACNA1H (calcium voltage-gated channel subunit alpha1 H): pKi 4.672; ion channel
- CACNA1S (calcium voltage-gated channel subunit alpha1 S): inhibitor; pIC50 6.3; ion channel
- CCR2 (C-C motif chemokine receptor 2): pKi 6.072; gpcr
- CYP1A2 (cytochrome P450 family 1 subfamily A member 2): pIC50 6.523; enzyme
- CYP3A4 (cytochrome P450 family 3 subfamily A member 4): pIC50 5.26; enzyme
- GLRA1 (glycine receptor alpha 1): pIC50 5.48; ion channel
- GLRA3 (glycine receptor alpha 3): antagonist; pIC50 4.5; ion channel
- GLRB (glycine receptor beta): antagonist; pIC50 5.9; ion channel
- GSR (glutathione-disulfide reductase): pKi 4.76; enzyme
- HTR2A (5-hydroxytryptamine receptor 2A): pKi 6.495; gpcr
- HTR2C (5-hydroxytryptamine receptor 2C): pKi 5.019; gpcr
- KCNA1 (potassium voltage-gated channel subfamily A member 1): pIC50 4.02; ion channel
- KCNA2 (potassium voltage-gated channel subfamily A member 2): pKd 4.7; ion channel
- KCNA5 (potassium voltage-gated channel subfamily A member 5): pIC50 5.21; ion channel
- KCNH2 (potassium voltage-gated channel subfamily H member 2): pIC50 4.3; ion channel
- MYLK (myosin light chain kinase): pIC50 5.69; kinase
- PDE4A (phosphodiesterase 4A): pIC50 4.355; enzyme
- SCN1A (sodium voltage-gated channel alpha subunit 1): pIC50 4.43; ion channel
- SCN2A (sodium voltage-gated channel alpha subunit 2): pIC50 4.43; ion channel
- SCN3A (sodium voltage-gated channel alpha subunit 3): pIC50 4.43; ion channel
- SLC28A1 (solute carrier family 28 member 1): pKi 5.089; transporter
- TBXAS1 (thromboxane A synthase 1): pIC50 4.731; enzyme
- TTR (transthyretin): pIC50 5.658; secreted

Compound: nifedipine
